Organism: Homo sapiens
Source: ChEA3, ARCHS4 co-expression library
Content: the 300 genes whose expression follows the factor's most closely across public RNA-seq samples

Co-expressed genes (300):
BORCS8 GRAMD1B HLA-V B9D2 ZFR2 NAV3 TMEM120B MTCO1P28 USP17L17 POU2AF1 PDE10A LST1 CCDC13 NKX3-1 USP17L13 MC2R CARD10 PRAC1 PKNOX2 FOLH1 SLC38A6 MROH7 USP17L15 NUPR1 CDH8
STEAP2 MECOM BTBD19 KLK2 IGSF9 GABRA3 AR USP17L16P ADGRF1 TMPRSS2 CCNL1 BRAT1 NETO1 MTND2P23 USP17L9P ZNF585B ASAH2 KLK4 PPIAL4G SAMD12 MTCYBP10 SLC45A3 OR4A4P SPATA31E3P TMCO5B
ADM2 SPON2 FOXA1 SEPTIN7P2 ST6GALNAC2P1 ADGRF2P GNPTAB TARM1 TEX101 USP17L21 FAM90A24 HES7 KLK3 KDELR1 SORD REXO1L1P NUCKS1P1 CHRNA2 USP17L12 ACP3 OR10H5 WWP1P1 FAM27D1 PPP1R26P4 WDPCP
OR51G1 FSCN1P1 EMX2 MYLK3 SRRM4 OR2M5 USP17L19 DNAJA1P5 FAM90A17 OR2J3 KRT8P51 ZNF347 STEAP1 SCAND3 CCDC125 ESRRAP2 SBK1 RBM47 AIDA PPP1R26P2 MTND3P19 SMG1P7 CBX3P8 NEDD4 FAM9A
RIC3 ATXN3 NFIX PRAC2 SIGLEC20P TBX3 DSTNP5 SULT1B1 ITIH6 WDR87 CDK12 OR11H1 RASEF ASTN2 PRR21 YWHAEP5 PIPSL FAM47B OR52J2P HOMER2 MME GOLGA2P9 SELENBP1 FTH1P16 GOLGA6L22
GOLGA6L6 EPN3 PDP2 NEFHP1 FLI1 GABRA2 SLC30A4 SIAE OR52M1 TCF21 SNX18P2 OR1R1 REXO1L3P HMGA2 KCNJ6 TRPM8 IFRD1 SIM2 FNIP2 TTC7B AMACR LMAN1L BLTP3A FSIP2 KCNJ5
HNRNPRP1 ACACA PRUNE2 TIMM9P3 CCER1 GOLGA8F YBX2P1 ATP5MC3 NPIPB4 USP17L11 IFT81 ACTN4P1 CWH43 KRT26 VN1R25P CDK19 NDP REXO1L8P TMEM212 DPY19L2P2 AGO2 KIAA1328 GADL1 HOMER2P1 AMD1
TBC1D3B MAOA SLC9A2 TTC6 EIF4A2P4 MYL6P2 FBXL17 PITPNM3 CES3 USP17L23 OR7E163P FCGR2A SALL4P6 NBPF3 SYT17 TMEM182 HSP90AA4P GOLGA6C ZNF670-ZNF695 TRPM4 GOLGA6L2 REXO1L2P FAM218BP PARP11 FRK
SCLY KSR2 GOLGA6L3P GRHL2 ELOA3BP RIMS1 REM1 DRC11L TXNDC2 GOLGA6D GOLGA6L10 SPDEF PMEPA1 MYLKP1 HNRNPA1P54 TRGV9 SPATA31E2P TGM4 FNDC3CP PLA2G4F BAK1P2 RPAP2 GOLGA2P6 MTND5P40 GRB10
KRT8P5 CFAP69 OR52J3 USP17L22 OR14K1 LTBR GOLGA6L5P DNM1P51 FMO6P ATP5F1AP1 MIPOL1 GOLGA6L7 CGB1 FAM169BP CLIC4P3 CANT1 SLC4A5 SRRM5 ACOT11 HSFX1 HINT3 TBC1D28 SPATA31D5P BSPH1 CCDC122
PDE9A ADAMTSL3 SPATA21 GOLGA6B P4HA2 DNAJB8 RPL36P2 ARHGAP6 PNPLA4 PCSK4 FEM1AP4 EHF GOLGA2P7 WTIP TM7SF2 KRT8P9 ACKR2 CYP3A5 GTF2IP20 ARL10 OR7C1 SPATA32 ALPK1 UBE2MP1 NBEAP1
PLPP1 MYO6 CDC42P2 HMGB3P19 MTARC1 ARFGEF3 RAP1AP SORD2P SEMG1 STK33 FAM228B CDC5L GTF2H2 SCN2B GRM2 SPATA20 PAK4 TPM3P8 CHPT1 ERGIC1 FAM47E OR51E2 PRKD1 IPO7P2 SPATA31D1

Transcription factor: HOXB13 (homeobox B13)
